Organism: Homo sapiens
Source: Enrichr library Reactome 2022
Set type: genes taking part in a curated pathway
Resource: https://reactome.org/download-data

Genes (11):
MAPK8, RNASE1, DVL2, DVL3, NOXA1, WNT5A, NOX1, JUN, CYBA, NOXO1, FZD7

Gene list: Killing Mechanisms R-HSA-9664420
